# myelin sheath abaxonal region

Organism: Mus musculus
Source: Gene Ontology annotations
Aspect: cellular component
Evidence codes: IDA direct assay; ISO sequence orthology

The region of the myelin sheath furthest from the axon.

Genes annotated directly (9):
- Llgl1 (LLGL1 scribble cell polarity complex component): located in, IDA PMID:20237282
- Scrib (scribbled planar cell polarity): located in, IDA PMID:20237282
- Cnp (2',3'-cyclic nucleotide 3' phosphodiesterase): located in, ISO
- Prkcz (protein kinase C, zeta): located in, IDA PMID:20237282
- Dlg1 (discs large MAGUK scaffold protein 1): located in, IDA PMID:20237282
- Itgb1 (integrin beta 1 (fibronectin receptor beta)): located in, IDA PMID:20237282
- Sirt2 (sirtuin 2): located in, ISO
- Myoc (myocilin): located in, ISO
- Exoc4 (exocyst complex component 4): located in, IDA PMID:20237282

Identifier: GO:0035748
Parent terms: is a cellular anatomical structure; part of myelin sheath
